congenital disorder of glycosylation Id
Rattus norvegicus, Rat Genome Database disease ontology annotations

A congenital disorder of glycosylation I that is characterized by severe neurologic involvement associated with dysmorphism and visual impairment and has material basis in homozygous or compound heterozygous mutation in the ALG3 gene on chromosome 3q27.

Identifier: DOID:0080556
Synonyms: ALG3-CONGENITAL DISORDER OF GLYCOSYLATION; ALG3-RELATED CONDITION; carbohydrate-deficient glycoprotein syndrome, type 4; CARBOHYDRATE-DEFICIENT GLYCOPROTEIN SYNDROME, TYPE IV; CDG1D; CDG Id
Parent terms: is a congenital disorder of glycosylation type I; is a autosomal recessive disease
Evidence codes: ISO sequence orthology

Genes annotated directly (1):
- Alg3 (ALG3, alpha-1,3- mannosyltransferase): ISO from CTD; ISO from OMIM; ISO from ClinVar PMID:12357336
